# chemical compound accumulation: increased (gadolinium(3+))

Organism: Saccharomyces cerevisiae S288C
Source: Saccharomyces Genome Database phenotype annotations

Genes whose perturbation gives this phenotype (42):
- AKL1 (serine/threonine protein kinase AKL1): null, homozygous diploid, systematic mutation set, gadolinium (1.75mM), significantly higher intracellular Gd content than that of wild-type cells PMID:36519157
- ARF1 (Arf family GTPase ARF1): null, homozygous diploid, systematic mutation set, gadolinium (1.75mM), significantly higher intracellular Gd content than that of wild-type cells PMID:36519157
- ARL1 (Arf family GTPase ARL1): null, homozygous diploid, systematic mutation set, gadolinium (1.75mM), significantly higher intracellular Gd content than that of wild-type cells PMID:36519157
- ARL3 (Arf family GTPase ARL3): null, homozygous diploid, systematic mutation set, gadolinium (1.75mM), significantly higher intracellular Gd content than that of wild-type cells PMID:36519157
- CNB1 (calcineurin regulatory subunit B): null, homozygous diploid, systematic mutation set, gadolinium (1.75mM), significantly higher intracellular Gd content than that of wild-type cells PMID:36519157
- COG5 (Golgi transport complex subunit COG5): null, homozygous diploid, systematic mutation set, gadolinium (1.75mM), significantly higher intracellular Gd content than that of wild-type cells PMID:36519157
- COG6 (Golgi transport complex subunit COG6): null, homozygous diploid, systematic mutation set, gadolinium (1.75mM), significantly higher intracellular Gd content than that of wild-type cells PMID:36519157
- CRZ1 (DNA-binding transcription factor CRZ1): null, homozygous diploid, systematic mutation set, gadolinium (1.75mM), significantly higher intracellular Gd content than that of wild-type cells PMID:36519157
- GDA1 (guanosine diphosphatase): null, homozygous diploid, systematic mutation set, gadolinium (1.75mM), significantly higher intracellular Gd content than that of wild-type cells PMID:36519157
- GDT1 (putative ribosome biosynthesis protein GDT1): null, homozygous diploid, systematic mutation set, gadolinium (1.75mM), significantly higher intracellular Gd content than that of wild-type cells PMID:36519157
- HIR2 (Hir2p): null, homozygous diploid, systematic mutation set, gadolinium (1.75mM), significantly higher intracellular Gd content than that of wild-type cells PMID:36519157
- HIT1 (Hit1p): null, homozygous diploid, systematic mutation set, gadolinium (1.75mM), significantly higher intracellular Gd content than that of wild-type cells PMID:36519157
- LOA1 (lysophosphatidic acid acyltransferase LOA1): null, homozygous diploid, systematic mutation set, gadolinium (1.75mM), significantly higher intracellular Gd content than that of wild-type cells PMID:36519157
- MCK1 (serine/threonine/tyrosine protein kinase MCK1): null, homozygous diploid, systematic mutation set, gadolinium (1.75mM), significantly higher intracellular Gd content than that of wild-type cells PMID:36519157
- MRL1 (Mrl1p): null, homozygous diploid, systematic mutation set, gadolinium (1.75mM), significantly higher intracellular Gd content than that of wild-type cells PMID:36519157
- MRT4 (ribosome assembly factor MRT4): null, homozygous diploid, systematic mutation set, gadolinium (1.75mM), significantly higher intracellular Gd content than that of wild-type cells PMID:36519157
- NCS2 (Ncs2p): null, homozygous diploid, systematic mutation set, gadolinium (1.75mM), significantly higher intracellular Gd content than that of wild-type cells PMID:36519157
- PHO2 (Pho2p): null, homozygous diploid, systematic mutation set, gadolinium (1.75mM), significantly higher intracellular Gd content than that of wild-type cells PMID:36519157
- PHO4 (phosphate-sensing transcription factor PHO4): null, homozygous diploid, systematic mutation set, gadolinium (1.75mM), significantly higher intracellular Gd content than that of wild-type cells PMID:36519157
- PHO84 (phosphate transporter PHO84): null, homozygous diploid, systematic mutation set, gadolinium (1.75mM), significantly higher intracellular Gd content than that of wild-type cells PMID:36519157
- PHO86 (Pho86p): null, homozygous diploid, systematic mutation set, gadolinium (1.75mM), significantly higher intracellular Gd content than that of wild-type cells PMID:36519157
- RPS1A (40S ribosomal protein eS1 RPS1A): null, homozygous diploid, systematic mutation set, gadolinium (1.75mM), significantly higher intracellular Gd content than that of wild-type cells PMID:36519157
- SAC7 (GTPase-activating protein SAC7): null, homozygous diploid, systematic mutation set, gadolinium (1.75mM), significantly higher intracellular Gd content than that of wild-type cells PMID:36519157
- SIF2 (Sif2p): null, homozygous diploid, systematic mutation set, gadolinium (1.75mM), significantly higher intracellular Gd content than that of wild-type cells PMID:36519157
- SSO2 (syntaxin): null, homozygous diploid, systematic mutation set, gadolinium (1.75mM), significantly higher intracellular Gd content than that of wild-type cells PMID:36519157
- SSZ1 (ribosome-associated complex protein SSZ1): null, homozygous diploid, systematic mutation set, gadolinium (1.75mM), significantly higher intracellular Gd content than that of wild-type cells PMID:36519157
- SUR1 (mannosylinositol phosphorylceramide synthase catalytic subunit SUR1): null, homozygous diploid, systematic mutation set, gadolinium (1.75mM), significantly higher intracellular Gd content than that of wild-type cells PMID:36519157
- SYS1 (Sys1p): null, homozygous diploid, systematic mutation set, gadolinium (1.75mM), significantly higher intracellular Gd content than that of wild-type cells PMID:36519157
- TPS1 (alpha,alpha-trehalose-phosphate synthase (UDP-forming) TPS1): null, homozygous diploid, systematic mutation set, gadolinium (1.75mM), significantly higher intracellular Gd content than that of wild-type cells PMID:36519157
- TRK1 (Trk1p): null, homozygous diploid, systematic mutation set, gadolinium (1.75mM), significantly higher intracellular Gd content than that of wild-type cells PMID:36519157
- TRM9 (tRNA (carboxymethyluridine(34)-5-O)-methyltransferase): null, homozygous diploid, systematic mutation set, gadolinium (1.75mM), significantly higher intracellular Gd content than that of wild-type cells PMID:36519157
- TRS85 (Trs85p): null, homozygous diploid, systematic mutation set, gadolinium (1.75mM), significantly higher intracellular Gd content than that of wild-type cells PMID:36519157
- VMA1 (H(+)-transporting V1 sector ATPase subunit A): null, homozygous diploid, systematic mutation set, gadolinium (1.75mM), significantly higher intracellular Gd content than that of wild-type cells PMID:36519157
- VMA2 (H(+)-transporting V1 sector ATPase subunit B): null, homozygous diploid, systematic mutation set, gadolinium (1.75mM), significantly higher intracellular Gd content than that of wild-type cells PMID:36519157
- VPS63 (Vps63p): null, homozygous diploid, systematic mutation set, gadolinium (1.75mM), significantly higher intracellular Gd content than that of wild-type cells PMID:36519157
- VPS9 (guanine nucleotide exchange factor VPS9): null, homozygous diploid, systematic mutation set, gadolinium (1.75mM), significantly higher intracellular Gd content than that of wild-type cells PMID:36519157
- YBR287W (uncharacterized protein): null, homozygous diploid, systematic mutation set, gadolinium (1.75mM), significantly higher intracellular Gd content than that of wild-type cells PMID:36519157
- YDR445C: null, homozygous diploid, systematic mutation set, gadolinium (1.75mM), significantly higher intracellular Gd content than that of wild-type cells PMID:36519157
- YKL118W: null, homozygous diploid, systematic mutation set, gadolinium (1.75mM), significantly higher intracellular Gd content than that of wild-type cells PMID:36519157
- YML122C (uncharacterized protein): null, homozygous diploid, systematic mutation set, gadolinium (1.75mM), significantly higher intracellular Gd content than that of wild-type cells PMID:36519157
- YNL120C: null, homozygous diploid, systematic mutation set, gadolinium (1.75mM), significantly higher intracellular Gd content than that of wild-type cells PMID:36519157
- YPT6 (Rab family GTPase YPT6): null, homozygous diploid, systematic mutation set, gadolinium (1.75mM), significantly higher intracellular Gd content than that of wild-type cells PMID:36519157

Parent terms: is a chemical compound accumulation: increased
